Organism: Homo sapiens
Source: Human Phenotype Ontology gene annotations

Genes with this phenotype in their diseases (23):
- BHLHA9 (basic helix-loop-helix family member a9): Tibial aplasia-ectrodactyly syndrome (ORPHA:3329, occasional)
- ESCO2 (establishment of sister chromatid cohesion N-acetyltransferase 2): Roberts syndrome (ORPHA:3103, occasional)
- RBM8A (RNA binding motif protein 8A): thrombocytopenia-absent radius syndrome (OMIM:274000, frequent)
- SHOX (SHOX homeobox): Léri-Weill dyschondrosteosis (ORPHA:240, very frequent)
- LMX1B (LIM homeobox transcription factor 1 beta): Nail-patella syndrome (ORPHA:2614, occasional); nail-patella syndrome (OMIM:161200, 21/237); 9q33.3q34.11 microdeletion syndrome (ORPHA:495818, occasional)
- CHRNG (cholinergic receptor nicotinic gamma subunit): autosomal recessive multiple pterygium syndrome (OMIM:265000)
- ANAPC1 (anaphase promoting complex subunit 1): Rothmund-Thomson syndrome type 1 (ORPHA:221008, very rare)
- ORC6 (origin recognition complex subunit 6): Ear-patella-short stature syndrome (ORPHA:2554, frequent); Meier-Gorlin syndrome 3 (OMIM:613803, 2/3)
- TBX4 (T-box transcription factor 4): coxopodopatellar syndrome (OMIM:147891)
- GINS3 (GINS complex subunit 3): Meier-Gorlin syndrome 9 (OMIM:621512, 3/5)
- LMBR1 (limb development membrane protein 1): Tibial hemimelia-polysyndactyly-triphalangeal thumb syndrome (ORPHA:988, very frequent); laurin-Sandrow syndrome (OMIM:135750)
- CDT1 (chromatin licensing and DNA replication factor 1): Ear-patella-short stature syndrome (ORPHA:2554, frequent); Meier-Gorlin syndrome 4 (OMIM:613804, 7/7)
- RECQL4 (RecQ like helicase 4): Rothmund-Thomson syndrome type 2 (ORPHA:221016, occasional); Baller-Gerold syndrome (OMIM:218600, 1/6)
- CDC45 (cell division cycle 45): Ear-patella-short stature syndrome (ORPHA:2554, frequent)
- STXBP1 (syntaxin binding protein 1): 9q33.3q34.11 microdeletion syndrome (ORPHA:495818, occasional)
- GMNN (geminin DNA replication inhibitor): Ear-patella-short stature syndrome (ORPHA:2554, frequent); Meier-Gorlin syndrome 6 (OMIM:616835, 3/3)
- DONSON (DNA replication fork stabilization factor DONSON): Meier-Gorlin syndrome 10 (OMIM:621528, 6/6); microcephaly, short stature, and limb abnormalities (OMIM:617604, 2/29)
- CDC6 (cell division cycle 6): Ear-patella-short stature syndrome (ORPHA:2554, frequent); Meier-Gorlin syndrome 5 (OMIM:613805, 1/1)
- ORC4 (origin recognition complex subunit 4): Ear-patella-short stature syndrome (ORPHA:2554, frequent); Meier-Gorlin syndrome 2 (OMIM:613800, 1/3)
- KAT6B (lysine acetyltransferase 6B): genitopatellar syndrome (OMIM:606170, 18/19); Genitopatellar syndrome (ORPHA:85201, very frequent)
- ORC1 (origin recognition complex subunit 1): Meier-Gorlin syndrome 1 (OMIM:224690, 3/3); Ear-patella-short stature syndrome (ORPHA:2554, frequent)
- WNT7A (Wnt family member 7A): Fuhrmann syndrome (OMIM:228930, frequent)
- SHH (sonic hedgehog signaling molecule): Tibial hemimelia-polysyndactyly-triphalangeal thumb syndrome (ORPHA:988, very frequent)

Phenotype: Patellar aplasia
Absence of the patella.
Identifier: HP:0006443
Synonyms: Absent kneecap; Absent patella; Absent patellae; Absent patellas; Aplastic patellae
Parent terms: is a Aplasia/Hypoplasia of the patella
